GO term: G protein-coupled purinergic nucleotide receptor activity
Species: Homo sapiens
Database: Gene Ontology annotations
Description: Combining with a purine nucleotide and transmitting the signal across the membrane by activating an associated G-protein; promotes the exchange of GDP for GTP on the alpha subunit of a heterotrimeric G-protein complex.
Identifier: GO:0045028
Synonyms: G protein coupled purinergic nucleotide receptor activity; G-protein coupled purinergic nucleotide receptor activity; purinergic nucleotide receptor activity, G protein coupled; purinergic nucleotide receptor activity, G-protein coupled
Parent terms: is a purinergic nucleotide receptor activity; is a G protein-coupled receptor activity
Child terms with annotated genes: G protein-coupled ADP receptor activity (3); G protein-coupled ATP receptor activity (2)
Aspect: molecular function
Evidence codes: IBA biological aspect of ancestor; IDA direct assay; IEA electronic annotation; ISS sequence or structural similarity

Genes annotated directly (8):
- GPR171 (G protein-coupled receptor 171): enables, IBA
- GPR34 (G protein-coupled receptor 34): enables, IBA
- GPR87 (G protein-coupled receptor 87): enables, IDA (part of G protein-coupled receptor signaling pathway; occurs in plasma membrane) PMID:17905198; IEA; IBA
- P2RY1 (purinergic receptor P2Y1): enables, IEA; ISS (occurs in cerebral cortex neuron)
- P2RY12 (purinergic receptor P2Y12): enables, IEA; IBA
- P2RY13 (purinergic receptor P2Y13): enables, IEA; IBA
- P2RY14 (purinergic receptor P2Y14): enables, IEA; IBA
- PTAFR (platelet activating factor receptor): enables, IBA

Genes annotated directly: enables, IEA (4):
P2RY2, P2RY6, P2RY8, P2RY4

Further genes annotated to more specific terms (1):
P2RY11
